Organism: Rattus norvegicus
Source: miRecords validated targets

Validated targets (1):
- Klf5 (KLF transcription factor 5): PMID 19542014

microRNA: rno-miR-145
